Organism: Mus musculus
Source: Alliance of Genome Resources disease annotations
Evidence codes: IEA electronic annotation

Associated genes (2):
- Ido1 (indoleamine 2,3-dioxygenase 1): marker via orthology, IEA based on IDO1 (Hsa)
- Ifng (interferon gamma): implicated via orthology, IEA based on IFNG (Hsa) | marker via orthology, IEA based on IFNG (Hsa)

Disease: eczema herpeticum
A herpes simplex that results in infection located in skin, effected by preexisting dermatosis, has material basis in Human herpesvirus 1 (Simplexvirus humanalpha1) or 2 (Simplexvirus humanalpha2). The infection has symptom watery blisters, has symptom fever, and has symptom swelling of the lymph nodes.
Identifier: DOID:9123
Synonyms: eczema vaccinatum; herpes simplex dermatitis; herpes simplex dermatitis of eyelid; herpes simplex eyelid dermatitis; herpes simplex virus dermatitis; herpes simplex virus eyelid dermatitis
Parent terms: is a herpes simplex; is a Eczematous Skin Diseases
